GO term: nuclear thyroid hormone receptor binding
Species: Xenopus tropicalis
Database: Gene Ontology annotations
Description: Binding to a nuclear thyroid hormone receptor.
Identifier: GO:0046966
Parent terms: is a nuclear receptor binding
Aspect: molecular function
Evidence codes: IBA biological aspect of ancestor; IEA electronic annotation; ISS sequence or structural similarity

Genes annotated directly (6):
- rxrg (retinoid X receptor gamma): enables, IEA
- med1 (mediator complex subunit 1): enables, IBA
- ncoa2 (nuclear receptor coactivator 2): enables, ISS
- rxra (retinoid X receptor alpha): enables, IEA
- med1l (mediator complex subunit 1 like): enables, IBA
- rxrb (retinoid X receptor beta): enables, IEA
